Organism: Rattus norvegicus
Source: Gene Ontology annotations
Aspect: biological process
Evidence codes: IDA direct assay; IMP mutant phenotype; ISO sequence orthology; ISS sequence or structural similarity

Genes annotated directly (9):
- Atf5 (activating transcription factor 5): involved in, IMP PMID:15829641
- Dll3 (delta like canonical Notch ligand 3): involved in, IDA PMID:16144902
- F2 (coagulation factor II, thrombin): involved in, ISO
- Hes5 (hes family bHLH transcription factor 5): involved in, ISS; ISO
- Kdm4a (lysine demethylase 4A): involved in, IMP PMID:24747049
- Mbd1 (methyl-CpG binding domain protein 1): involved in, IDA PMID:16881068
- Mecp2 (methyl CpG binding protein 2): involved in, IDA PMID:16881068
- Nog (noggin): involved in, IMP PMID:14975730; ISS; ISO
- Ntrk3 (neurotrophic receptor tyrosine kinase 3): involved in, IMP PMID:12075995

Genes annotated directly: acts upstream of or within, ISO (8):
- Nf1 (neurofibromin 1)
- Mycn (MYCN proto-oncogene, bHLH transcription factor)
- Fgfr3 (fibroblast growth factor receptor 3)
- Gpr37l1 (G protein-coupled receptor 37-like 1)
- Id4 (inhibitor of DNA binding 4)
- Dab1 (DAB adaptor protein 1)
- Nr2e1 (nuclear receptor subfamily 2, group E, member 1)
- Hmga2 (high mobility group AT-hook 2)

Further genes annotated to more specific terms (3):
Ldlr, Nr1d1, Trem2

GO term: negative regulation of astrocyte differentiation
Any process that stops, prevents, or reduces the frequency, rate or extent of astrocyte differentiation.
Identifier: GO:0048712
Synonyms: down regulation of astrocyte differentiation; down-regulation of astrocyte differentiation; downregulation of astrocyte differentiation
Parent terms: is a negative regulation of glial cell differentiation; is a regulation of astrocyte differentiation
Regulates: negatively regulates astrocyte differentiation
Child terms with annotated genes: negative regulation of astrocyte activation (3)
